GO term: U11/U12 snRNP
Species: Mus musculus
Database: Gene Ontology annotations
Description: A ribonucleoprotein complex that is formed by the association of the U11 and U12 small nuclear ribonucleoproteins.
Identifier: GO:0034693
Synonyms: snRNP U11/U12
Parent terms: is a spliceosomal snRNP complex
Aspect: cellular component
Evidence codes: IEA electronic annotation; ISO sequence orthology

Genes annotated directly (1):
- Sf3b1 (splicing factor 3b, subunit 1): part of, ISO; ISO PMID:11252167

Genes annotated directly: part of, ISO (8):
Snrpd1, Pdcd7, Snrpf, Snrpg, Zcrb1, Snrpe, Snrnp25, Zrsr2

Genes annotated directly: part of, IEA; ISO (12):
- Sf3b6 (splicing factor 3B, subunit 6)
- Snrpd3 (small nuclear ribonucleoprotein D3)
- Snrnp48 (small nuclear ribonucleoprotein 48 (U11/U12))
- Snrpb (small nuclear ribonucleoprotein B)
- Snrnp35 (small nuclear ribonucleoprotein 35 (U11/U12))
- Sf3b5 (splicing factor 3b, subunit 5)
- Sf3b4 (splicing factor 3b, subunit 4)
- Sf3b2 (splicing factor 3b, subunit 2)
- Snrpd2 (small nuclear ribonucleoprotein D2)
- Zmat5 (zinc finger, matrin type 5)
- Rnpc3 (RNA-binding region (RNP1, RRM) containing 3)
- Sf3b3 (splicing factor 3b, subunit 3)
